Organism: Saccharomyces cerevisiae S288C
Source: Saccharomyces Genome Database phenotype annotations

Genes whose perturbation gives this phenotype (217):
- ACS1 (acetate--CoA ligase 1): null, homozygous diploid, fail to sporulate after acute starvation where cells are transferred directly from YPD to SPM media PMID:38906101; reduction of function, homozygous diploid, fail to sporulate after acute starvation where cells are transferred directly from YPD to SPM media PMID:38906101
- ALG7: activation, heterozygous diploid, sporulation block appears early before the first meiotic division PMID:6096695
- AMA1: null, homozygous diploid, systematic mutation set PMID:12586695; null, homozygous diploid, spore formation is drastically reduced and spores ar inviable PMID:21118994
- ARD1: null, homozygous diploid PMID:3907857; null, homozygous diploid, systematic mutation set PMID:12586695
- ARG82: null, homozygous diploid PMID:8043104
- ATG1: null, homozygous diploid PMID:9190802; null, homozygous diploid PMID:8224160; reduction of function, homozygous diploid PMID:8050581; 2 more
- ATG10 (E2-like conjugating enzyme): null, homozygous diploid PMID:8224160; null, homozygous diploid, systematic mutation set PMID:12586695
- ATG12: null, homozygous diploid PMID:8224160; null, homozygous diploid, systematic mutation set PMID:12586695
- ATG13: null, homozygous diploid PMID:8224160; null, homozygous diploid, systematic mutation set PMID:12586695
- ATG14: null, homozygous diploid PMID:10407278; null, homozygous diploid PMID:8224160; null, homozygous diploid, systematic mutation set, Spores were not visible; Inspection with light microscopy; No dityrosine was detected; Detection by  PMID:11921089
- ATG16: null, homozygous diploid PMID:10406794; null, homozygous diploid PMID:8224160
- ATG18: null, homozygous diploid PMID:11707261; null, homozygous diploid, systematic mutation set PMID:12586695
- ATG2: null, homozygous diploid PMID:10029994; null, homozygous diploid PMID:8224160; null, homozygous diploid PMID:11675007; 2 more
- ATG3: null, homozygous diploid PMID:9023185; null, homozygous diploid PMID:8224160; reduction of function, homozygous diploid PMID:8050581; 1 more
- ATG4: null, homozygous diploid PMID:9649430; reduction of function, homozygous diploid PMID:9649430; null, homozygous diploid PMID:10649453; 3 more
- ATG5: null, homozygous diploid PMID:8224160; null, homozygous diploid PMID:8921905
- ATG7: null, homozygous diploid PMID:8224160; null, homozygous diploid, systematic mutation set PMID:12586695
- ATG8: null, homozygous diploid PMID:8224160; null, homozygous diploid, systematic mutation set PMID:12586695
- ATG9: reduction of function, homozygous diploid PMID:10735854; null, homozygous diploid PMID:8224160; null, homozygous diploid, systematic mutation set PMID:12586695
- ATP10: null, homozygous diploid, systematic mutation set PMID:12586695
- BCY1: null, homozygous diploid PMID:3037314
- BDF1: null, homozygous diploid, null mutant has an absolute defect in spore formation PMID:7791775
- BIM1: null, homozygous diploid, systematic mutation set PMID:12586695
- BRE1: null, homozygous diploid, systematic mutation set PMID:12586695
- BRO1: null, homozygous diploid, systematic mutation set PMID:22384326
- BUB3: null, homozygous diploid, systematic mutation set PMID:12586695
- BUD32: null, homozygous diploid, systematic mutation set, Spores were not visible; Inspection with light microscopy; No dityrosine was detected; Detection by  PMID:11921089
- CAF40: null, homozygous diploid, systematic mutation set, Spores were not visible; Inspection with light microscopy; No dityrosine was detected; Detection by  PMID:11921089
- CBC2: unspecified, homozygous diploid PMID:9215889; null, homozygous diploid, systematic mutation set PMID:12586695
- CCZ1: null, homozygous diploid PMID:10407278; null, homozygous diploid, systematic mutation set, Spores were not visible; Inspection with light microscopy; No dityrosine was detected; Detection by  PMID:11921089
- CDC10: null, homozygous diploid, systematic mutation set PMID:12586695
- CDC13: reduction of function, homozygous diploid, elevated temperature (33.5°C) PMID:4599956
- CDC14: conditional, homozygous diploid, elevated temperature (33.5°C) PMID:4599956
- CDC15: null, classical genetics PMID:17660551
- CDC16: conditional, homozygous diploid, elevated temperature (33.5°C) PMID:4599956
- CDC20: conditional, homozygous diploid, elevated temperature (33.5°C) PMID:4599956; null, homozygous diploid, mutant cells arrest prior to the first meiotic division PMID:21118994
- CDC21: conditional, homozygous diploid, elevated temperature (33.5°C) PMID:367734
- CDC23: conditional, homozygous diploid, permissive temperature (25°C) PMID:4599956
- CDC4: conditional, homozygous diploid, elevated temperature (33.5°C) PMID:4599956
- CDC5: conditional, homozygous diploid, elevated temperature (33.5°C) PMID:4599956
- CDC7 (serine/threonine protein kinase CDC7): conditional, homozygous diploid, elevated temperature (33.5°C) PMID:367734; conditional, heterozygous diploid, elevated temperature (33.5°C) PMID:4599956; conditional, homozygous diploid, elevated temperature (33.5°C) PMID:4599956
- CDC8: conditional, homozygous diploid, elevated temperature (33.5°C) PMID:367734; conditional, homozygous diploid, elevated temperature (33.5°C) PMID:4599956
- CDH1: null, homozygous diploid, fail to undergo meiosis and sporulation PMID:42160514; unspecified, homozygous diploid, fail to undergo meiosis and sporulation PMID:42160514
- CNM67: null, homozygous diploid PMID:10649453; null, homozygous diploid, essential for sporulation; no asci visible, even after several weeks, compared to 70% four spored as PMID:9571234; null, homozygous diploid, systematic mutation set, Spores were not visible; Inspection with light microscopy; No dityrosine was detected; Detection by  PMID:11921089
- CTK1: null, homozygous diploid, systematic mutation set PMID:12586695
- CTK3: null, homozygous diploid, systematic mutation set PMID:12586695
- CYC8: null, homozygous diploid, systematic mutation set PMID:12586695
- DHH1: null, homozygous diploid PMID:10234786; null, homozygous diploid, systematic mutation set PMID:12586695
- DOA1: null, homozygous diploid, systematic mutation set PMID:22384326
- DOA4: null, homozygous diploid, systematic mutation set PMID:12586695
- EFR3 (Efr3p): null, homozygous diploid PMID:11139490
- EMI1: null, homozygous diploid, systematic mutation set PMID:12586695
- EMI2: null, homozygous diploid, systematic mutation set PMID:12586695
- ERV14: null, homozygous diploid, systematic mutation set PMID:12586695
- FBA1: reduction of function, homozygous diploid, 0% asci after 48 hours PMID:3540206
- FUN12: null, homozygous diploid, systematic mutation set PMID:12586695
- GCN5: null, homozygous diploid, systematic mutation set PMID:12586695
- GCS1: null, homozygous diploid, systematic mutation set PMID:12586695; null, homozygous diploid PMID:20700541
- GET2: null, homozygous diploid, systematic mutation set PMID:12586695; null, homozygous diploid, systematic mutation set PMID:22384326
- GIP1: null, classical genetics PMID:8754819; null, homozygous diploid, systematic mutation set PMID:12586695; conditional, classical genetics, elevated temperature (30°C) PMID:19465564
- GPI1: null, homozygous diploid, permissive temperature (25°C) PMID:8910381
- GPM1: null, homozygous diploid PMID:3540206
- HOP2: null, homozygous diploid PMID:9708739; null, homozygous diploid, systematic mutation set PMID:12586695
- HPR1: null, homozygous diploid, systematic mutation set PMID:12586695
- HRR25: null, homozygous diploid PMID:1887218; reduction of function, homozygous diploid PMID:1887218
- HTD2: null, homozygous diploid, systematic mutation set PMID:12586695
- IES6: null, homozygous diploid, systematic mutation set PMID:22384326
- IME1: unspecified, homozygous diploid PMID:3280136; null, homozygous diploid PMID:2183020; null, homozygous diploid, systematic mutation set PMID:12586695
- IME2 (protein kinase IME2): unspecified, homozygous diploid PMID:2664470; null, homozygous diploid, systematic mutation set PMID:12586695
- IME4: conditional, homozygous diploid, elevated temperature (34°C) PMID:4552504; null, homozygous diploid, sporulation efficiency 0% compared to wild-type 80% PMID:17110333; null, homozygous diploid, complete failure to sporulate PMID:37603553
- IMP21: null, homozygous diploid, systematic mutation set PMID:12586695; null, homozygous diploid, systematic mutation set PMID:22384326
- IRA1: null, homozygous diploid PMID:8150278
- IRA2: null, homozygous diploid PMID:8150278
- IRC14: null, homozygous diploid, systematic mutation set PMID:12586695
- IRC19: null, homozygous diploid, systematic mutation set, Spores were not visible; Inspection with light microscopy; No dityrosine was detected; Detection by  PMID:11921089
- ISC1 (inositol phosphosphingolipid phospholipase): null, homozygous diploid, systematic mutation set PMID:12586695
- KAR4: null, homozygous diploid, complete failure to sporulate; suppressed upon co-overexpression of RIM4 and IME1 PMID:37603553
- KCS1: null, homozygous diploid, systematic mutation set PMID:22384326
- LAS21: null, homozygous diploid PMID:10329735
- MATA1: null, heterozygous diploid PMID:6276023
- MATALPHA2: null, heterozygous diploid PMID:6276023
- MEC1: null, classical genetics PMID:8065923
- MET22: null, homozygous diploid, systematic mutation set PMID:22384326
- MLS1: null, homozygous diploid, systematic mutation set PMID:12586695
- MND1: null, homozygous diploid PMID:11940665
- MND2: null, classical genetics PMID:17459880
- MON1: null, homozygous diploid, systematic mutation set PMID:12586695; null, homozygous diploid, systematic mutation set, Spores were not visible; Inspection with light microscopy; No dityrosine was detected; Detection by  PMID:11921089
- MPC54: null, homozygous diploid, systematic mutation set PMID:12586695
- MPS3: conditional, homozygous diploid, sporulation and possibly meiosis are defective as there is a reduction in tetrad formation and incre PMID:23275891
- MRPL22: null, homozygous diploid, systematic mutation set, Spores were not visible; Inspection with light microscopy; No dityrosine was detected; Detection by  PMID:11921089
- MRPS18: null, homozygous diploid, systematic mutation set, Spores were not visible; Inspection with light microscopy; No dityrosine was detected; Detection by  PMID:11921089
- MSO1: null, homozygous diploid PMID:11839791; null, homozygous diploid, systematic mutation set PMID:12586695
- MUM2: null, homozygous diploid, systematic mutation set PMID:12586695; null, homozygous diploid, complete failure to sporulate PMID:37603553
- NAT1: null, homozygous diploid, systematic mutation set PMID:12586695
- NDT80: null, homozygous diploid PMID:8524222; unspecified, homozygous diploid PMID:8524222; null, homozygous diploid, systematic mutation set PMID:12586695
- NEM1: null, homozygous diploid, systematic mutation set PMID:22384326
- NGG1: null, homozygous diploid, systematic mutation set PMID:12586695
- NPR2 (nitrogen permease regulating protein NPR2): null, homozygous diploid, systematic mutation set PMID:12586695; null, homozygous diploid, systematic mutation set PMID:22384326
- NPR3: null, homozygous diploid, systematic mutation set PMID:12586695
- OSW1: null, classical genetics PMID:17110477
- PAF1: null, homozygous diploid, systematic mutation set PMID:12586695
- PCK1: null, homozygous diploid, systematic mutation set PMID:12586695
- PDS5 (sister chromatid cohesion factor PDS5): conditional, classical genetics, elevated temperature (34°C) PMID:15819623
- PEP12: null, homozygous diploid, systematic mutation set PMID:12586695
- PEP3: null, homozygous diploid, systematic mutation set PMID:12586695
- PEP7: null, homozygous diploid, systematic mutation set PMID:12586695
- PET494 (Pet494p): null, homozygous diploid, systematic mutation set PMID:22384326
- PFK1: null, homozygous diploid, systematic mutation set PMID:22384326
- PIK1: conditional, homozygous diploid, elevated temperature (34.5°C) PMID:14528019
- PKH2: null, heterozygous diploid, sporulation blocked under standard conditions PMID:9639312
- PLC1: null, homozygous diploid PMID:8395015
- POL3: conditional, homozygous diploid, elevated temperature (33.5°C) PMID:4599956
- POP2: null, homozygous diploid, systematic mutation set PMID:22384326
- PRE1: conditional, homozygous diploid PMID:2001673
- PRP2 (DEAH-box RNA-dependent ATPase PRP2): conditional, homozygous diploid, elevated temperature (34°C) PMID:6997272
- PRP3: conditional, homozygous diploid, elevated temperature (34°C) PMID:6997272
- PRP4: conditional, homozygous diploid, elevated temperature (34°C) PMID:6997272
- PRP6: conditional, homozygous diploid, elevated temperature (34°C) PMID:6997272
- PRP8: conditional, homozygous diploid, elevated temperature (34°C) PMID:6997272
- RAD6: conditional, homozygous diploid, permissive temperature (24°C) PMID:10803884; null, homozygous diploid PMID:10803884; null, classical genetics PMID:2157209; 3 more
- RAI1: null, homozygous diploid, systematic mutation set PMID:22384326
- RAM1: null, homozygous diploid, systematic mutation set PMID:12586695
- RAS2: activation, homozygous diploid PMID:8150278
- RCY1: null, homozygous diploid PMID:10029995
- RIM11: null, homozygous diploid, systematic mutation set PMID:12586695
- RIM4: null, classical genetics, absolute sporulation defect with an efficiency of <0.1% PMID:10806425; null, classical genetics, absolute sporulation defect with sporulation efficiency of <0.1% PMID:10806425; null, homozygous diploid PMID:11713679; 1 more
- RMD8: null, homozygous diploid, systematic mutation set PMID:12586695
- RMD9: null, homozygous diploid, systematic mutation set PMID:12586695
- RPB4: null, homozygous diploid PMID:12429747
- RPN12: conditional, homozygous diploid PMID:1563492
- RSM23: null, homozygous diploid, systematic mutation set, Spores were not visible; Inspection with light microscopy; No dityrosine was detected; Detection by  PMID:11921089
- RTC6: null, homozygous diploid, systematic mutation set PMID:12586695
- RVS161 (amphiphysin-like protein RVS161): null, homozygous diploid, systematic mutation set PMID:22384326
- SAC1: conditional, homozygous diploid, permissive temperature (26°C) PMID:2656401
- SAE2: reduction of function, homozygous diploid PMID:18042458
- SAE3: unspecified, homozygous diploid PMID:9215889
- SDH5: null, homozygous diploid, systematic mutation set PMID:12586695
- SEC1: conditional, homozygous diploid, elevated temperature (34°C) PMID:9425151
- SEC14: conditional, homozygous diploid, elevated temperature (34.5°C) PMID:14528019
- SEC22: null, homozygous diploid, systematic mutation set PMID:22384326
- SEC4 (Rab family GTPase SEC4): conditional, homozygous diploid, elevated temperature (34°C), prospore membrane does not form PMID:9425151
- SEC8: conditional, homozygous diploid, elevated temperature (34°C) PMID:9425151
- SET1: null, homozygous diploid PMID:9398665
- SFP1: null, homozygous diploid, systematic mutation set PMID:22384326
- SGF29: null, homozygous diploid, systematic mutation set PMID:12586695
- SGF73: null, homozygous diploid, systematic mutation set PMID:12586695
- SHP1 (protein phosphatase regulator SHP1): null, homozygous diploid, systematic mutation set PMID:22384326
- SIN3: null, homozygous diploid, systematic mutation set PMID:12586695
- SKI8: null, homozygous diploid PMID:14992724
- SLG1: null, homozygous diploid, systematic mutation set PMID:12586695; null, homozygous diploid, systematic mutation set PMID:22384326
- SLX8: null, homozygous diploid, systematic mutation set PMID:12586695; null, homozygous diploid, systematic mutation set PMID:22384326
- SMA2: null, homozygous diploid, systematic mutation set PMID:12586695; null, classical genetics, abnormal prospore membrane formation PMID:18756268
- SMC1 (cohesin subunit SMC1): reduction of function, homozygous diploid PMID:3940061
- SMC3: conditional, homozygous diploid, permissive temperature (30°C) PMID:10412984
- SMK1: reduction of function, homozygous diploid, sporulation, fails to form spores, based on defective incorporation of dityrosine into spore walls using a fluore PMID:11739722; reduction of function, homozygous diploid, sporulation, fail to form spores, as assayed by phase-contrast microscopy and dityrosine incorporation into spore PMID:11739722
- SNF1: null, homozygous diploid, systematic mutation set PMID:12586695
- SNF2: unspecified, homozygous diploid PMID:6436497; null, homozygous diploid, systematic mutation set PMID:12586695
- SNF6: null, homozygous diploid PMID:2188093; null, homozygous diploid, systematic mutation set PMID:12586695
- SNF7: null, homozygous diploid PMID:8224817
- SOD2: null, homozygous diploid, systematic mutation set PMID:12586695
- SPB1 (27S pre-rRNA (guanosine2922-2'-O)-methyltransferase): null, classical genetics PMID:10648622
- SPO1: null, homozygous diploid, systematic mutation set PMID:12586695; null, classical genetics, abnormal prospore membrane formation PMID:18756268
- SPO14 (phospholipase D): null, homozygous diploid, systematic mutation set PMID:12586695; null, homozygous diploid PMID:14528019
- SPO20: null, homozygous diploid PMID:9425151; null, homozygous diploid, systematic mutation set PMID:12586695
- SPO21: null, homozygous diploid PMID:9559547; null, homozygous diploid, systematic mutation set PMID:12586695
- SPO22: null, classical genetics, elevated temperature (33°C) PMID:16314568
- SPO71: null, homozygous diploid, systematic mutation set PMID:12586695; null, homozygous diploid, mutant cells undergo meiosis but do not form refractile spores PMID:22611022
- SPO73 (Spo73p): null, homozygous diploid, systematic mutation set PMID:12586695
- SPO74: null, homozygous diploid, systematic mutation set PMID:12586695; null, homozygous diploid, meiotic outer plaque assembly and prospore membrane formation are abolished PMID:12796288
- SPO75 (Spo75p): null, homozygous diploid, systematic mutation set PMID:12586695
- SPO77: null, homozygous diploid, systematic mutation set PMID:12586695
- SPT20: null, homozygous diploid, systematic mutation set PMID:12586695; null, homozygous diploid, systematic mutation set PMID:22384326
- SSE1: null, homozygous diploid, systematic mutation set PMID:22384326
- SSO1: null, homozygous diploid, systematic mutation set PMID:12586695
- SSP1: null, homozygous diploid, systematic mutation set PMID:12586695; null, homozygous diploid, spore formation is completely blocked; exhibit small or misshapen prospore membranes PMID:41003207; null, homozygous diploid, spore formation is completely blocked; prospore membranes appear smaller, are misshapen, and some fa PMID:41003207
- SSP2: null, classical genetics PMID:17110477
- STO1: null, homozygous diploid, systematic mutation set PMID:22384326
- SWI1: unspecified, homozygous diploid PMID:6436497
- SWI3 (Swi3p): unspecified, homozygous diploid PMID:6436497; null, homozygous diploid, systematic mutation set PMID:12586695
- SWM1: null, homozygous diploid, absence of mature asci PMID:10022899
- SWS2: null, homozygous diploid, systematic mutation set, Spores were not visible; Inspection with light microscopy; No dityrosine was detected; Detection by  PMID:11921089
- TIF4631: null, homozygous diploid, systematic mutation set PMID:22384326
- TRS20: conditional, homozygous diploid PMID:23049729
- TRS85: null, homozygous diploid, asci formation; <0.1%; delayed pre-meiotic DNA synthesis PMID:8619313; unspecified, homozygous diploid, asci formation; <0.1% PMID:8619313
- TUP1: null, homozygous diploid PMID:4587606; null, homozygous diploid, systematic mutation set PMID:12586695
- UBA3: null, homozygous diploid, systematic mutation set PMID:12586695
- UBI4: null, homozygous diploid, systematic mutation set PMID:12586695
- UME6: null, homozygous diploid, systematic mutation set PMID:12586695
- VAC8: null, homozygous diploid, systematic mutation set PMID:12586695
- VAM3 (SNAP receptor VAM3): null, homozygous diploid, systematic mutation set PMID:12586695
- VAM6: null, homozygous diploid, systematic mutation set PMID:12586695; null, homozygous diploid, systematic mutation set, Spores were not visible; Inspection with light microscopy; No dityrosine was detected; Detection by  PMID:11921089; null, homozygous diploid, systematic mutation set PMID:22384326
- VAM7: null, homozygous diploid, systematic mutation set PMID:12586695; null, homozygous diploid, systematic mutation set PMID:22384326
- VMA13: null, homozygous diploid, systematic mutation set PMID:12586695
- VMA16: null, homozygous diploid, systematic mutation set PMID:12586695
- VMA2 (H(+)-transporting V1 sector ATPase subunit B): null, homozygous diploid, systematic mutation set PMID:12586695
- VMA6: null, homozygous diploid, systematic mutation set PMID:12586695
- VMA8: null, homozygous diploid, systematic mutation set PMID:22384326
- VPH2: null, homozygous diploid, systematic mutation set PMID:22384326
- VPS13: null, classical genetics PMID:9314526; null, homozygous diploid, systematic mutation set PMID:12586695
- VPS20: null, homozygous diploid, systematic mutation set PMID:22384326
- VPS30: null, homozygous diploid PMID:8224160; null, homozygous diploid, systematic mutation set PMID:12586695
- VPS33 (tethering complex ATP-binding subunit VPS33): null, homozygous diploid PMID:2183024
- VPS4: null, homozygous diploid, systematic mutation set PMID:22384326
- VPS41: null, homozygous diploid, systematic mutation set PMID:12586695
- WHI3: reduction of function, homozygous diploid, fail to sporulate, similar to null allele; defect reversed by CLN3 deletion PMID:23471970
- YBL100C: null, homozygous diploid, systematic mutation set PMID:12586695
- YGL218W: null, homozygous diploid, systematic mutation set PMID:12586695
- YGR226C: null, homozygous diploid, systematic mutation set PMID:12586695
- YKL118W: null, homozygous diploid, systematic mutation set PMID:12586695; null, homozygous diploid, systematic mutation set PMID:22384326
- YLR235C: null, homozygous diploid, systematic mutation set PMID:22384326
- YMR158W-B: null, homozygous diploid, systematic mutation set PMID:12586695
- YNL018C (uncharacterized protein): null, homozygous diploid PMID:36441813
- YNL034W: null, homozygous diploid PMID:36441813
- YNL296W: null, homozygous diploid, systematic mutation set PMID:12586695
- YNR042W: null, homozygous diploid, systematic mutation set PMID:22384326
- YPT1: conditional, homozygous diploid, permissive temperature (26°C), recessive sporulation defect PMID:3302675
- YPT7: null, homozygous diploid PMID:11069774; null, homozygous diploid, systematic mutation set PMID:12586695

Phenotype: sporulation: absent
The formation of ascospores, which are the products of meiosis.
